Organism: Homo sapiens
Source: Enrichr library Rare Diseases GeneRIF ARCHS4 Predictions
Set type: genes associated with a disease
Resource: https://www.ncbi.nlm.nih.gov/gene/about-generif

Genes (200):
HELZ2, RSAD2, IRF9, CD3D, TRIM21, IRF7, PARP9, XXBAC-BPG246D15.9, LILRB2, IRAK2, ELF4, TMEM127, CDC42SE1, DTX3L, IFI35, LRP10, LGALS9, CASP1, B2M, TRAV38-2DV8, RASSF5, TICAM1, JAK3, PRKCD, DAZAP2,
CD3E, LPXN, IL4R, ICAM1, GBP4, DUSP2, IFIH1, APOL2, SLAMF1, LILRB1, PSD4, HAPLN3, GBP1, GPSM3, CD4, SOCS1, LAP3, MLLT6, ARPC1B, BTG1, ACSL5, OAS3, SBNO2, MX1, BATF,
CLEC2D, CYTIP, IL2RG, IRF1, GBP2, SOCS3, LITAF, SAMSN1, EHD1, LCP1, CD2, STAT6, OASL, SUSD6, CYTH1, SAMD9, APOL3, MAPK13, DUSP5, TNIP1, ANPEP, GSTK1, RAC2, NLRC5, USP18,
CCR5, WIPF1, SLAMF7, TRIM22, MGAT1, SP100, PARP10, CARD11, SLC15A3, PIK3R5, LAPTM5, CSK, TCIRG1, RUNX3, TNF, HLA-DPB1, IRF2, CD274, HCLS1, TNFSF10, TNFAIP2, RELB, ITK, PTPRC, ZNFX1,
VDR, EMP3, HLA-E, OAS2, CTSH, ARHGAP27, GAK, LCK, MYO9B, PRDM1, HLA-DRB1, STK17B, SHFL, PRKCH, PARP14, SLFN5, CD27, ZC3H12A, PSME2, ERAP1, SECTM1, NFKB1, TRIM25, NFKB2, PML,
RASAL3, STX11, IL32, CD53, CTLA4, FURIN, TNFSF8, TRAV20, PTPN1, ANXA11, HLA-A, IL2RA, BCL3, CCL3, SP110, VASP, MX2, TEP1, EHD4, PTPN22, TNFRSF1B, TNFRSF14, GIMAP5, CASP4, CASP5,
TAP1, TRBC2, CD28, DENND2D, MVP, CD40, P2RY10, PARP12, ACTR3, IFIT3, PSMB9, RNF19B, TRAF1, NINJ1, CMPK2, LCP2, EPSTI1, TMBIM1, SP140, PDCD1, CD48, DHX58, BTN3A3, TGOLN2, TRAC,
PTPN6, APOBEC3G, GBP5, ISG20, ADORA2A, PPP1R18, OAS1, MAPKAPK2, MYO1G, APOL6, IL15RA, PCED1B, TYMP, ARID5A, IL10RA, TNFAIP8, SQOR, PIM3, HLA-DRB3, SCAMP2, HLA-B, HLA-H, PLAAT4, ANO9, IFI16

Gene list: Autoimmune enteropathy
